Gene list: er membrane insertion complex
Species: Homo sapiens
Database: Harmonizome dataset COMPARTMENTS Text-mining Protein Localization Evidence Scores
Description: A protein complex that is involved in the post-translational delivery of tail-anchored (TA) membrane proteins to the endoplasmic reticulum. TA membrane proteins, also called type II transmembrane proteins, contain a single C-terminal transmembrane region. Some ER membrane insertion complex subunits are conserved between different species such as mammals and budding yeast. (Gene Ontology, GO_0072379)
Set type: cellular component
Association: protein-cellular component associations from automated text-mining of biomedical literature
Measurement: association by text-mining

Genes (8):
GET3, UBL4A, GET1, CAMLG, BAG6, SEC61A1, CYP1A1, DNAH8
